Gene list: GOBP_REGULATION_OF_CELL_PROJECTION_ORGANIZATION
Species: Homo sapiens
Database: MSigDB 2026.2.Hs, GO biological process
Description: regulation of cell projection organization
Exact source: GO:0031344

Members (602):
ABHD17B, ABI2, ABI3, ABITRAM, ABL1, ABL2, ACAP3, ACP4, ACTR2, ACTR3, ADAMTS16, ADCY10, ADCY6, ADGRB3, ADNP, AKIRIN1, AKT1, ALK, ALKAL1, ALKAL2, AMIGO1, AMIGO3, ANAPC2, ANKRD1, ANKRD27,
ANLN, APBB1, APC, APOE, APP, ARAP1, ARC, ARF4, ARF6, ARHGAP24, ARHGAP32, ARHGAP33, ARHGAP35, ARHGAP4, ARHGAP44, ARHGEF7, ARMCX5-GPRASP2, ARPC2, ARPIN, ARSB, ATF1, ATG3, ATG5, ATOH7, ATP1B2,
ATP8A2, ATP8B1, AUTS2, AVIL, BAG5, BAIAP2, BBS4, BCL11A, BDNF, BMP5, BMP7, BMPR1A, BMPR2, BRK1, BRSK1, BRSK2, C15orf62, CAMK1, CAMK1D, CAMK2B, CAMK2G, CAMSAP2, CAPRIN1, CAPRIN2, CARM1,
CARMIL1, CARMIL2, CAV1, CBFA2T2, CCDC88A, CCL19, CCL21, CCP110, CCR7, CD38, CD44, CDC20, CDC42, CDC42EP1, CDC42EP2, CDC42EP3, CDC42EP4, CDC42EP5, CDC50A, CDH1, CDH2, CDHR2, CDHR5, CDK10, CDK5,
CDK5R1, CDKL1, CDKL3, CDKL5, CEP120, CEP128, CEP135, CEP97, CERS2, CFL1, CFLAR, CHN1, CHODL, CHRNA3, CHRNB2, CIB1, CIMAP3, CLRN1, CNTF, CNTROB, COBL, CORO1B, CORO1C, CRMP1, CROCC,
CSF2, CSMD3, CTNNA2, CTTN, CUL3, CUL7, CUX1, CUX2, CX3CL1, CXCL12, CYFIP1, CYLD, DAAM2, DAB2, DAB2IP, DBN1, DCC, DCDC2, DDX56, DEF8, DENND5A, DGKG, DGUOK, DHX36, DIP2B,
DISC1, DKK1, DLG4, DMD, DMTN, DOCK11, DPYSL3, DPYSL5, DRAXIN, DSCAM, DTNBP1, DVL1, DVL2, DVL3, DYNC2LI1, DYNLT2B, EEF2K, EFHC2, EFNA1, EFNA5, EFNB2, EFNB3, EHD1, ENC1, ENPP2,
ENTR1, EP300, EPHA2, EPHA3, EPHA4, EPHA7, EPHB2, EPHB3, EPO, EPS8, EPS8L1, EPS8L2, EPS8L3, ERMN, EVI5L, EVL, EZH2, EZR, F2RL1, FAM110C, FAT3, FBXO38, FBXO7, FBXW8, FCGR2B,
FER, FES, FEZ1, FGF13, FIG4, FIGNL2, FKBP4, FMR1, FNBP1L, FRMD7, FSCN1, FUT9, FUZ, FYN, FZD1, FZD4, GAK, GAP43, GDI1, GDI2, GFI1, GLCE, GOLGA4, GORASP1, GPC2,
GPM6A, GPRASP3, GRIN2B, GRIN3A, GRIP1, GRM5, GRN, GSK3A, GSK3B, HAP1, HCK, HDAC2, HECW1, HECW2, HES1, HOMER1, HRAS, HRG, HSP90AA1, HTT, IFT140, IFT20, IFT88, IL15RA, IL1RAPL1,
IL5, INPP5F, INS, INTU, ISLR, ISLR2, ITGA2, ITGA6, ITM2C, JUP, KANK1, KAT2A, KAT2B, KATNB1, KATNIP, KCTD10, KCTD12, KCTD17, KHDC3L, KIAA0319, KIDINS220, KIF13B, KIF1A, KIF21A, KIF24,
KIF26A, KIF9, KIT, KLK6, KNDC1, KREMEN1, L1CAM, LCN2, LIMA1, LIMK1, LIMK2, LPAR1, LRP4, LRP8, LRRC4C, LRRC7, LRRK2, LTK, LUZP1, LYN, LZTS1, LZTS3, MACF1, MAG, MAGI2,
MAP1B, MAP2, MAP3K13, MAP4, MAP6, MAPK15, MAPRE3, MAPT, MARCHF7, MARK1, MARK2, MARK4, MBOAT1, MCF2, MCIDAS, MDK, MDM2, MEGF8, METRN, MFSD2A, MGARP, MIEN1, MINAR1, MIR133B, MIR196A1,
MIR200C, MIR21, MIR210, MIR214, MIR219A1, MIR221, MIR222, MIR30B, MIR431, MNS1, MOV10, MPHOSPH9, MSTN, MT3, MYCBP2, MYLIP, MYO10, MYO3A, MYO3B, MYO9A, NCKAP1, NCKIPSD, NCS1, NDEL1, NDNF,
NDRG4, NEDD4, NEDD4L, NEDD9, NEU4, NEURL1, NFE2L2, NGEF, NLGN1, NOVA2, NPTN, NR2F1, NRDC, NRP1, NRXN1, NSMF, NTN1, NTNG1, NTNG2, NTRK1, NTRK2, NUMBL, OBSL1, OCLN, ODAD3,
ODF2, ODF2L, P2RX7, P2RY12, P3H1, PACSIN1, PAFAH1B1, PAK1, PAK2, PAK3, PALM, PAQR3, PARP6, PDLIM5, PDPN, PFN1, PFN2, PIK3CA, PIK3R1, PLA2G3, PLCE1, PLEK2, PLEKHM1, PLK5, PLPPR5,
PLS1, PLXNB1, PLXNB2, PLXNB3, PLXNC1, PLXND1, PMP22, PODXL, POU4F2, PPFIA2, PPP1R16B, PPP1R35, PRAG1, PREX1, PRKCD, PRKCI, PRKD1, PRNP, PROM2, PSEN1, PTEN, PTK2B, PTK6, PTK7, PTN,
PTPN1, PTPN9, PTPRD, PTPRG, PTPRO, PTPRS, PUM2, RAB10, RAB11A, RAB11B, RAB11FIP3, RAB17, RAB21, RAB29, RAB3IP, RAB40B, RAB5A, RAB8B, RABEP2, RABL3, RAC1, RAC2, RALA, RAP1A, RAP1GAP,
RAP2A, RAPGEF1, RAPGEF2, RAPGEF6, RBX1, RCC2, RELN, RET, RETREG3, RGMA, RGS2, RHOQ, RIPOR2, RIT2, RNF6, ROBO1, ROBO2, ROBO3, RREB1, RTCA, RTN4, RTN4IP1, RTN4R, RTN4RL1, RTN4RL2,
RUFY3, S100A9, SARM1, SAXO1, SCARB2, SCARF1, SCN1B, SDC2, SDCCAG8, SEMA3A, SEMA3G, SEMA4D, SEMA5A, SEMA6C, SEMA6D, SEMA7A, SEPTIN7, SEPTIN9, SERPINF1, SERPINI1, SETX, SEZ6, SF3A2, SFRP1, SFRP2,
SH3YL1, SHANK3, SHOC2, SHOX2, SHTN1, SIPA1L1, SKIL, SLC30A1, SLIT1, SLIT2, SLITRK1, SMAD1, SMAD3, SMURF1, SNAP25, SNAPIN, SNX3, SPOCK1, SPP1, SPRY2, SPRY3, SRC, SRCIN1, SRGAP2C, SS18L1,
STAP1, STAU2, STK24, STK26, STMN2, STMN3, STX1B, STYXL1, SYNE1, SYNE2, TACSTD2, TANC2, TAPT1, TBC1D24, TBC1D30, TBC1D7, TBR1, TCHP, TENM1, TENM2, TENM3, TESK1, TGFB3, THOC2, THY1,
TIAM1, TIAM2, TMEM216, TNF, TNIK, TNN, TOX, TRAK1, TRAK2, TREM2, TRIM32, TRIM46, TRPC5, TRPM2, TRPV2, TRPV4, TSKU, TSLIG3A, TUBB2B, TWF1, TWF2, ULK1, ULK2, ULK4, USH1C,
USP17L2, VEGFA, VIL1, VIM, VLDLR, VPS35, WAS, WASF2, WASHC1, WASHC5, WASL, WDPCP, WDR44, WNT1, WNT3A, WNT5A, WRAP73, YAP1, YTHDF1, YWHAH, ZDHHC15, ZFYVE27, ZMYND10, ZMYND8, ZNF296,
ZNF365, ZNF804A
